Organism: Rattus norvegicus
Source: Institute of Bioinformatics, Enrichment Map gene sets
Note: members projected from human orthologs

Genes (16):
Akt1, Atf1, Atf2, Cbl, Cblb, Cebpa, Creb1, Flt3, Gab1, Gab2, Jun, Lyn, Mapk1, Mapk3, Stat3, Stat5a

Pathway: FLK2 FLT3
